# resistance to itraconazole

Organism: Schizosaccharomyces pombe
Source: PomBase single-locus phenotype annotations

An increased chemical resistance phenotype observed in the vegetative growth phase of the life cycle in which cells grow in the presence of a higher concentration of itraconazole than normal.

Genes whose perturbation gives this phenotype (318):
- acl2: acl2delta (deletion, cell growth assay) PMID:37787768
- acl4: acl4delta (deletion, cell growth assay) PMID:37787768
- acp2: acp2delta (deletion, cell growth assay) PMID:37787768
- amk2: amk2delta (deletion, cell growth assay) PMID:37787768
- amt2 (plasma membrane ammonium transmembrane transporter Amt2): amt2delta (deletion, cell growth assay) PMID:37787768
- apl5: apl5delta (deletion, cell growth assay) PMID:37787768
- apl6: apl6delta (deletion, cell growth assay) PMID:37787768
- apm3: apm3delta (deletion, cell growth assay) PMID:37787768
- aps1: aps1delta (deletion, cell growth assay) PMID:37787768
- aps3: aps3delta (deletion, cell growth assay) PMID:37787768
- apt1: apt1delta (deletion, cell growth assay) PMID:37787768
- arg41: arg41delta (deletion, cell growth assay) PMID:37787768
- art1: art1delta (deletion, cell growth assay) PMID:37787768
- atp15: atp15delta (deletion, cell growth assay) PMID:37787768
- atp2: atp2delta (deletion, cell growth assay) PMID:37787768
- atp4: atp4delta (deletion, cell growth assay) PMID:37787768
- azr1: azr1delta (deletion, cell growth assay) PMID:37787768
- bag102 (BAG family molecular chaperone regulator Bag102): bag102delta (deletion, cell growth assay) PMID:37787768
- bdf2: bdf2delta (deletion, cell growth assay) PMID:37787768
- bit61 (Protor homolog, Bit61): bit61delta (deletion, cell growth assay) PMID:37787768
- brl1: brl1delta (deletion, cell growth assay) PMID:37787768
- brl2: brl2delta (deletion, cell growth assay) PMID:37787768
- bud23: bud23delta (deletion, cell growth assay) PMID:37787768
- bud6: bud6delta (deletion, cell growth assay) PMID:37787768
- byr3 (translational activator, zf-CCHC type zinc finger protein): byr3delta (deletion, cell growth assay) PMID:37787768
- caf1: caf1delta (deletion, cell growth assay) PMID:37787768
- cap1: cap1delta (deletion, cell growth assay) PMID:37787768
- cat1: cat1delta (deletion, cell growth assay) PMID:37787768
- cbc3: cbc3delta (deletion, cell growth assay) PMID:37787768
- cbp1: cbp1delta (deletion, cell growth assay) PMID:37787768
- cbp3: cbp3delta (deletion, cell growth assay) PMID:37787768
- cbs2: cbs2delta (deletion, cell growth assay) PMID:37787768
- cch1: cch1delta (deletion, cell growth assay) PMID:37787768
- ccs1: ccs1delta (deletion, cell growth assay) PMID:37787768
- cdr1: cdr1delta (deletion, cell growth assay) PMID:37787768
- chz1: chz1delta (deletion, cell growth assay) PMID:37787768
- cip2 (RNA-binding protein Cip2): cip2delta (deletion, cell growth assay) PMID:37787768
- cis4: cis4delta (deletion, cell growth assay) PMID:37787768
- clg1: clg1delta (deletion, cell growth assay) PMID:37787768
- clr2: clr2delta (deletion, cell growth assay) PMID:37787768
- clr4: clr4delta (deletion, cell growth assay) PMID:37787768
- cmc2: cmc1delta (deletion, cell growth assay) PMID:37787768
- cmt1: cmt1delta (deletion, cell growth assay) PMID:37787768
- cnt6: cnt6delta (deletion, cell growth assay) PMID:37787768
- coq6: coq6delta (deletion, cell growth assay) PMID:37787768
- cox19: cox19delta (deletion, cell growth assay) PMID:37787768
- cpp1: cpp1delta (deletion, cell growth assay) PMID:37787768
- cps3 (zinc finger protein Cps3): cps3delta (deletion, cell growth assay) PMID:37787768
- ctr1: ctr1delta (deletion, cell growth assay) PMID:37787768
- ctu1: ctu1delta (deletion, cell growth assay) PMID:37787768
- ctu2 (cytosolic thiouridylase subunit Ctu2): ctu2delta (deletion, cell growth assay) PMID:37787768
- cwf19: cwf19delta (deletion, cell growth assay) PMID:37787768
- cyc1 (cytochrome c): cyc1delta (deletion, cell growth assay) PMID:37787768
- cyp4: cyp4delta (deletion, cell growth assay) PMID:37787768
- cyp9: cyp9delta (deletion, cell growth assay) PMID:37787768
- dbp3: dbp3delta (deletion, cell growth assay) PMID:37787768
- dca7 (WD repeat-containing protein): dca7delta (deletion, cell growth assay) PMID:37787768
- ddr48: ddr48delta (deletion, cell growth assay) PMID:37787768
- dld2 (D-lactate dehydrogenase): dld2delta (deletion, cell growth assay) PMID:37787768
- dop1: dop1delta (deletion, cell growth assay) PMID:37787768
- dre4: dre4delta (deletion, cell growth assay) PMID:37787768
- duf89: duf89delta (deletion, cell growth assay) PMID:37787768
- duf8901: duf8901delta (deletion, cell growth assay) PMID:37787768
- eaf1: eaf1delta (deletion, cell growth assay) PMID:37787768
- eif21: eif21delta (deletion, cell growth assay) PMID:37787768
- eki1: eki1delta (deletion, cell growth assay) PMID:37787768
- elp2: elp2delta (deletion, cell growth assay) PMID:37787768
- emc10: emc10delta (deletion, cell growth assay) PMID:37787768
- eno101: eno101delta (deletion, cell growth assay) PMID:37787768
- ent3: ent3delta (deletion, cell growth assay) PMID:37787768
- erf2: erf2delta (deletion, cell growth assay) PMID:37787768
- erv14: erv14delta (deletion, cell growth assay) PMID:37787768
- fft1: fft1delta (deletion, cell growth assay) PMID:37787768
- fhl1: fhl1delta (deletion, cell growth assay) PMID:37787768
- fil1: fil1delta (deletion, cell growth assay) PMID:37787768
- frg1: frg1delta (deletion, cell growth assay) PMID:37787768
- fta6: fta6delta (deletion, cell growth assay) PMID:37787768
- ftp105: hid1delta (deletion, cell growth assay) PMID:37787768
- gaf1 (DNA-binding transcription factor, nutrient sensing, zf-GATA-type Gaf1): gaf1delta (deletion, cell growth assay) PMID:37787768
- gcn5: gcn5delta (deletion, cell growth assay) PMID:37787768
- gcs2: gcs2delta (deletion, cell growth assay) PMID:37787768
- ght5: ght5delta (deletion, cell growth assay) PMID:37787768
- git1: git1delta (deletion, cell growth assay) PMID:37787768
- git11: git11delta (deletion, cell growth assay) PMID:37787768
- git3: git3delta (deletion, cell growth assay) PMID:37787768
- gls2: gls2delta (deletion, cell growth assay) PMID:37787768
- gmh2 (alpha-1,2-galactosyltransferase Gmh2): gmh2delta (deletion, cell growth assay) PMID:37787768
- gms1: gms1delta (deletion, cell growth assay) PMID:37787768
- gos1: gos1delta (deletion, cell growth assay) PMID:37787768
- gpa2 (heterotrimeric G protein alpha-2 subunit Gpa2): gpa2delta (deletion, cell growth assay) PMID:37787768
- gpc1: gpc1delta (deletion, cell growth assay) PMID:37787768
- gpt1: gpt1delta (deletion, cell growth assay) PMID:37787768
- grp2: grp2delta (deletion, cell growth assay) PMID:37787768
- gto1 (alpha-glucosidase): gto1delta (deletion, cell growth assay) PMID:37787768
- gyp51: gyp51delta (deletion, cell growth assay) PMID:37787768
- ham1: ham1delta (deletion, cell growth assay) PMID:37787768
- hap2: hap2delta (deletion, cell growth assay) PMID:37787768
- hhf1: hhf1delta (deletion, cell growth assay) PMID:37787768
- hip3: hip3delta (deletion, cell growth assay) PMID:37787768
- hip4: hip4delta (deletion, cell growth assay) PMID:37787768
- hnt1: hnt1delta (deletion, cell growth assay) PMID:37787768
- hot15: hot15delta (deletion, cell growth assay) PMID:37787768
- hrr1 (helicase Hrr1): hrr1delta (deletion, cell growth assay) PMID:37787768
- hst2: hst2delta (deletion, cell growth assay) PMID:37787768
- hta1: hta1delta (deletion, cell growth assay) PMID:37787768
- iec1: iec1delta (deletion, cell growth assay) PMID:37787768
- iec3: iec3delta (deletion, cell growth assay) PMID:37787768
- iec5 (Ino80 complex subunit Iec5): iec5delta (deletion, cell growth assay) PMID:37787768
- ilv6: ilv6delta (deletion, cell growth assay) PMID:37787768
- ins1: ins1delta (deletion, cell growth assay) PMID:37787768
- int6: int6delta (deletion, cell growth assay) PMID:37787768
- isp6: isp6delta (deletion, cell growth assay) PMID:37787768
- izh3: izh3delta (deletion, cell growth assay) PMID:37787768
- lam2: lam2delta (deletion, cell growth assay) PMID:37787768
- lat1: lat1delta (deletion, cell growth assay) PMID:37787768
- ldb1: ldb1delta (deletion, cell growth assay) PMID:37787768
- lon1: lon1delta (deletion, cell growth assay) PMID:37787768
- lsk1: lsk1delta (deletion, cell growth assay) PMID:37787768
- ltv1: ltv1delta (deletion, cell growth assay) PMID:37787768
- mac1: mac1delta (deletion, cell growth assay) PMID:37787768
- mak1: mak1delta (deletion, cell growth assay) PMID:37787768
- mam1: mam1delta (deletion, cell growth assay) PMID:37787768
- mas5: mas5delta (deletion, cell growth assay) PMID:37787768
- mca1: mca1delta (deletion, cell growth assay) PMID:37787768
- med13: med13delta (deletion, cell growth assay) PMID:37787768
- mep33: mep33delta (deletion, cell growth assay) PMID:37787768
- met16: met16delta (deletion, cell growth assay) PMID:37787768
- meu13: meu13delta (deletion, cell growth assay) PMID:37787768
- mmp1: mmp1delta (deletion, cell growth assay) PMID:37787768
- mrt4 (mRNA turnover and ribosome assembly protein Mrt4): mrt4delta (deletion, cell growth assay) PMID:37787768
- mso1: mso1delta (deletion, cell growth assay) PMID:37787768
- mtd1: mtd1delta (deletion, cell growth assay) PMID:37787768
- mtl2: mtl2delta (deletion, cell growth assay) PMID:37787768
- mub1: mub1delta (deletion, cell growth assay) PMID:37787768
- mug113: mug113delta (deletion, cell growth assay) PMID:37787768
- mug129: mug129delta (deletion, cell growth assay) PMID:37787768
- mug178: mug178delta (deletion, cell growth assay) PMID:37787768
- mug72: mug72delta (deletion, cell growth assay) PMID:37787768
- mug73: mug73delta (deletion, cell growth assay) PMID:37787768
- naa20: naa20delta (deletion, cell growth assay) PMID:37787768
- naa30: naa30delta (deletion, cell growth assay) PMID:37787768
- naa35: naa35delta (deletion, cell growth assay) PMID:37787768
- naa38: naa38delta (deletion, cell growth assay) PMID:37787768
- nap2: nap2delta (deletion, cell growth assay) PMID:37787768
- nat1: nat1delta (deletion, cell growth assay) PMID:37787768
- nbs1: nbs1delta (deletion, cell growth assay) PMID:37787768
- ndk1 (nucleoside diphosphate kinase Ndk1): ndk1delta (deletion, cell growth assay) PMID:37787768
- nem2: nem2delta (deletion, cell growth assay) PMID:37787768
- neo1 (flippase Neo1): neo1delta (deletion, cell growth assay) PMID:37787768
- new20: new20delta (deletion, cell growth assay) PMID:37787768
- nfs1: nfs1delta (deletion, cell growth assay) PMID:37787768
- nfu1: nfu1delta (deletion, cell growth assay) PMID:37787768
- nmt1: nmt1delta (deletion, cell growth assay) PMID:37787768
- npr2: npr2delta (deletion, cell growth assay) PMID:37787768
- nud3: nud3delta (deletion, cell growth assay) PMID:37787768
- oac1: oac1delta (deletion, cell growth assay) PMID:37787768
- osm1: osm1delta (deletion, cell growth assay) PMID:37787768
- oss1: oss1delta (deletion, cell growth assay) PMID:37787768
- otu2: otu2delta (deletion, cell growth assay) PMID:37787768
- oxa102: oxa102delta (deletion, cell growth assay) PMID:37787768
- pab2: pab2delta (deletion, cell growth assay) PMID:37787768
- pac2: pac2delta (deletion, cell growth assay) PMID:37787768
- pca1: pca1delta (deletion, cell growth assay) PMID:37787768
- pfd6: pfd6delta (deletion, cell growth assay) PMID:37787768
- pib2: pib2delta (deletion, cell growth assay) PMID:37787768
- pka1 (cAMP-dependent protein kinase catalytic subunit Pka1): pka1delta (deletion, cell growth assay) PMID:37787768
- plg7: plg7delta (deletion, cell growth assay) PMID:37787768
- plp1: plp1delta (deletion, cell growth assay) PMID:37787768
- pnc1: pnc1delta (deletion, cell growth assay) PMID:37787768
- png3: png3delta (deletion, cell growth assay) PMID:37787768
- ppk15: ppk15delta (deletion, cell growth assay) PMID:37787768
- ppp16: ppp16delta (deletion, cell growth assay) PMID:37787768
- prt1: prt1delta (deletion, cell growth assay) PMID:37787768
- psk1: psk1delta (deletion, cell growth assay) PMID:37787768
- pub1: pub1delta (deletion, cell growth assay) PMID:37787768
- puf6: puf6delta (deletion, cell growth assay) PMID:37787768
- pwi1: pwi1delta (deletion, cell growth assay) PMID:37787768
- pzh1: pzh1delta (deletion, cell growth assay) PMID:37787768
- qcr2: qcr2delta (deletion, cell growth assay) PMID:37787768
- qcr9: qcr9delta (deletion, cell growth assay) PMID:37787768
- rbd4: rbd4delta (deletion, cell growth assay) PMID:37787768
- rec15: rec15delta (deletion, cell growth assay) PMID:37787768
- rgp1: rgp1delta (deletion, cell growth assay) PMID:37787768
- ric1: ric1delta (deletion, cell growth assay) PMID:37787768
- rnc1: rnc1delta (deletion, cell growth assay) PMID:37787768
- rnp24: rnp24delta (deletion, cell growth assay) PMID:37787768
- rpa12: rpa12delta (deletion, cell growth assay) PMID:37787768
- rpl1001: rpl1001delta (deletion, cell growth assay) PMID:37787768
- rpl1702: rpl1702delta (deletion, cell growth assay) PMID:37787768
- rpl2301: rpl2301delta (deletion, cell growth assay) PMID:37787768
- rpl302: rpl302delta (deletion, cell growth assay) PMID:37787768
- rpl3402: rpl3402delta (deletion, cell growth assay) PMID:37787768
- rpl3802: rpl3802delta (deletion, cell growth assay) PMID:37787768
- rpl39: rpl39delta (deletion, cell growth assay) PMID:37787768
- rpl4302: rpl4302delta (deletion, cell growth assay) PMID:37787768
- rpn10: rpn10delta (deletion, cell growth assay) PMID:37787768
- rps002: rps002delta (deletion, cell growth assay) PMID:37787768
- rps101: rps101delta (deletion, cell growth assay) PMID:37787768
- rps1101 (40S ribosomal protein uS17): rps1101delta (deletion, cell growth assay) PMID:37787768
- rps1201 (40S ribosomal protein eS12): rps1201delta (deletion, cell growth assay) PMID:37787768
- rps1402: rps1402delta (deletion, cell growth assay) PMID:37787768
- rps1502: rps1502delta (deletion, cell growth assay) PMID:37787768
- rps1801: rps1801delta (deletion, cell growth assay) PMID:37787768
- rps401: rps401delta (deletion, cell growth assay) PMID:37787768
- rps402: rps402delta (deletion, cell growth assay) PMID:37787768
- rps403: rps403delta (deletion, cell growth assay) PMID:37787768
- rps502: rps502delta (deletion, cell growth assay) PMID:37787768
- rsc1: rsc1delta (deletion, cell growth assay) PMID:37787768
- ryh1: ryh1delta (deletion, cell growth assay) PMID:37787768
- sap14: sap14delta (deletion, cell growth assay) PMID:37787768
- saw1: saw1delta (deletion, cell growth assay) PMID:37787768
- sbh1: sbh1delta (deletion, cell growth assay) PMID:37787768
- sck1: sck1delta (deletion, cell growth assay) PMID:37787768
- sck2: sck2delta (deletion, cell growth assay) PMID:37787768
- sdh1: sdh1delta (deletion, cell growth assay) PMID:37787768
- sdj1: sdj1delta (deletion, cell growth assay) PMID:37787768
- sds23 (protein sds23): sds23delta (deletion, cell growth assay) PMID:37787768
- sgf29: sgf29delta (deletion, cell growth assay) PMID:37787768
- shd1: shd1delta (deletion, cell growth assay) PMID:37787768
- slf1: slf1delta (deletion, cell growth assay) PMID:37787768
- snr1: snr1delta (deletion, cell growth assay) PMID:37787768
- snt1: snt1delta (deletion, cell growth assay) PMID:37787768
- snt2: snt2delta (deletion, cell growth assay) PMID:37787768
- snx41: snx41delta (deletion, cell growth assay) PMID:37787768
- spc34: spc34delta (deletion, cell growth assay) PMID:37787768
- spe1: spe1delta (deletion, cell growth assay) PMID:37787768
- spe2: spe2delta (deletion, cell growth assay) PMID:37787768
- spn1: spn1delta (deletion, cell growth assay) PMID:37787768
- spn3: spn3delta (deletion, cell growth assay) PMID:37787768
- spn4: spn4delta (deletion, cell growth assay) PMID:37787768
- spo5: spo5delta (deletion, cell growth assay) PMID:37787768
- SPOM_SPAC10F6.15: SPAC10F6.15delta (deletion, cell growth assay) PMID:37787768
- SPOM_SPAC10F6.17C: ptc5delta (deletion, cell growth assay) PMID:37787768
- SPOM_SPAC14C4.10C: SPAC14C4.10cdelta (deletion, cell growth assay) PMID:37787768
- SPOM_SPAC15A10.06: nhx1delta (deletion, cell growth assay) PMID:37787768
- SPOM_SPAC16A10.03C: SPAC16A10.03cdelta (deletion, cell growth assay) PMID:37787768
- SPOM_SPAC19B12.07C (zinc finger protein): SPAC19B12.07cdelta (deletion, cell growth assay) PMID:37787768
- SPOM_SPAC1F12.04C: SPAC1F12.04cdelta (deletion, cell growth assay) PMID:37787768
- SPOM_SPAC22G7.03: SPAC22G7.03delta (deletion, cell growth assay) PMID:37787768
- SPOM_SPAC22H10.08: SPAC22H10.08delta (deletion, cell growth assay) PMID:37787768
- SPOM_SPAC27E2.11C: SPAC27E2.11cdelta (deletion, cell growth assay) PMID:37787768
- SPOM_SPAC2C4.09 (uncharacterized protein): SPAC2C4.09delta (deletion, cell growth assay) PMID:37787768
- SPOM_SPAC4H3.06: rss1delta (deletion, cell growth assay) PMID:37787768
- SPOM_SPAC513.02: SPAC513.02delta (deletion, cell growth assay) PMID:37787768
- SPOM_SPAC644.09 (pyridoxal phosphate homeostasis protein): SPAC644.09delta (deletion, cell growth assay) PMID:37787768
- SPOM_SPAC694.02: SPAC694.02delta (deletion, cell growth assay) PMID:37787768
- SPOM_SPAC6F6.04C: SPAC6F6.04cdelta (deletion, cell growth assay) PMID:37787768
- SPOM_SPAC869.09: SPAC869.09delta (deletion, cell growth assay) PMID:37787768
- SPOM_SPAC8F11.08C: SPAC8F11.08cdelta (deletion, cell growth assay) PMID:37787768
- SPOM_SPAC977.06: SPAC977.06delta (deletion, cell growth assay) PMID:37787768
- SPOM_SPAP27G11.14C: SPAP27G11.14cdelta (deletion, cell growth assay) PMID:37787768
- SPOM_SPAP8A3.07C: aro3delta (deletion, cell growth assay) PMID:37787768
- SPOM_SPBC12C2.03C: SPBC12C2.03cdelta (deletion, cell growth assay) PMID:37787768
- SPOM_SPBC1604.04 (thiamine pyrophosphate transporter): SPBC1604.04delta (deletion, cell growth assay) PMID:37787768
- SPOM_SPBC16E9.02C (CUE domain protein): SPBC16E9.02cdelta (deletion, cell growth assay) PMID:37787768
- SPOM_SPBC1773.04: SPBC1773.04delta (deletion, cell growth assay) PMID:37787768
- SPOM_SPBC20F10.03: SPBC20F10.03delta (deletion, cell growth assay) PMID:37787768
- SPOM_SPBC21.03C: SPBC21.03cdelta (deletion, cell growth assay) PMID:37787768
- SPOM_SPBC21C3.06: SPBC21C3.06delta (deletion, cell growth assay) PMID:37787768
- SPOM_SPBC21C3.15C: SPBC21C3.15cdelta (deletion, cell growth assay) PMID:37787768
- SPOM_SPBC23G7.10C: SPBC23G7.10cdelta (deletion, cell growth assay) PMID:37787768
- SPOM_SPBC27B12.07: SPBC27B12.07delta (deletion, cell growth assay) PMID:37787768
- SPOM_SPBC2G5.01: SPBC2G5.01delta (deletion, cell growth assay) PMID:37787768
- SPOM_SPBC30D10.14 (dienelactone hydrolase family protein): SPBC30D10.14delta (deletion, cell growth assay) PMID:37787768
- SPOM_SPBC3E7.07C: SPBC3E7.07cdelta (deletion, cell growth assay) PMID:37787768
- SPOM_SPBC543.02C: SPBC543.02cdelta (deletion, cell growth assay) PMID:37787768
- SPOM_SPBC8D2.18C: sah1delta (deletion, cell growth assay) PMID:37787768
- SPOM_SPBPB10D8.04C: ssu1delta (deletion, cell growth assay) PMID:37787768
- SPOM_SPBPB10D8.06C: ssu3delta (deletion, cell growth assay) PMID:37787768
- SPOM_SPBPB21E7.05: SPBPB21E7.05delta (deletion, cell growth assay) PMID:37787768
- SPOM_SPCC1259.16 (uncharacterized protein): SPCC1259.16delta (deletion, cell growth assay) PMID:37787768
- SPOM_SPCC1620.12C: SPCC1620.12cdelta (deletion, cell growth assay) PMID:37787768
- SPOM_SPCC1672.11C: SPCC1672.11cdelta (deletion, cell growth assay) PMID:37787768
- SPOM_SPCC16A11.03C: SPCC16A11.03cdelta (deletion, cell growth assay) PMID:37787768
- SPOM_SPCC16A11.15C: SPCC16A11.15cdelta (deletion, cell growth assay) PMID:37787768
- SPOM_SPCC191.10: SPCC191.10delta (deletion, cell growth assay) PMID:37787768
- SPOM_SPCC297.06C: SPCC297.06cdelta (deletion, cell growth assay) PMID:37787768
- SPOM_SPCC794.15: SPCC794.15delta (deletion, cell growth assay) PMID:37787768
- SPOM_SPCC965.14C: fcy1delta (deletion, cell growth assay) PMID:37787768
- spt6: spt6delta (deletion, cell growth assay) PMID:37787768
- srm1: srm1delta (deletion, cell growth assay) PMID:37787768
- srs2: srs2delta (deletion, cell growth assay) PMID:37787768
- ssb3: ssb3delta (deletion, cell growth assay) PMID:37787768
- ssp2: ssp2delta (deletion, cell growth assay) PMID:37787768
- stc1: stc1delta (deletion, cell growth assay) PMID:37787768
- sur2: sur2delta (deletion, cell growth assay) PMID:37787768
- tae1 (AdoMet-dependent proline dimethyltransferase tae1): tae1delta (deletion, cell growth assay) PMID:37787768
- tas3: tas3delta (deletion, cell growth assay) PMID:37787768
- tgs1: tgs1delta (deletion, cell growth assay) PMID:37787768
- tho3: tho3delta (deletion, cell growth assay) PMID:37787768
- tho7: tho7delta (deletion, cell growth assay) PMID:37787768
- tif51: tif51delta (deletion, cell growth assay) PMID:37787768
- tlc4: tlc4delta (deletion, cell growth assay) PMID:37787768
- tma20: tma20delta (deletion, cell growth assay) PMID:37787768
- tmf1: tmf1delta (deletion, cell growth assay) PMID:37787768
- toc1: toc1delta (deletion, cell growth assay) PMID:37787768
- trm401: trm401delta (deletion, cell growth assay) PMID:37787768
- trm61: trm61delta (deletion, cell growth assay) PMID:37787768
- trm9: trm9delta (deletion, cell growth assay) PMID:37787768
- trs130: trs130delta (deletion, cell growth assay) PMID:37787768
- tsc1: tsc1delta (deletion, cell growth assay) PMID:37787768
- tsr401: tsr401delta (deletion, cell growth assay) PMID:37787768
- ubc6: ubc6delta (deletion, cell growth assay) PMID:37787768
- ubi1: ubi1delta (deletion, cell growth assay) PMID:37787768
- ubp3: ubp3delta (deletion, cell growth assay) PMID:37787768
- urm1: urm1delta (deletion, cell growth assay) PMID:37787768
- utp16: utp16delta (deletion, cell growth assay) PMID:37787768
- utr4: utr4delta (deletion, cell growth assay) PMID:37787768
- vps28: vps28delta (deletion, cell growth assay) PMID:37787768
- vps29: vps29delta (deletion, cell growth assay) PMID:37787768
- vps35: vps35delta (deletion, cell growth assay) PMID:37787768
- vsl1: vsl1delta (deletion, cell growth assay) PMID:37787768
- win1: win1delta (deletion, cell growth assay) PMID:37787768
- yak3: yak3delta (deletion, cell growth assay) PMID:37787768
- yam8: yam8delta (deletion, cell growth assay) PMID:37787768
- ypt7: ypt7delta (deletion, cell growth assay) PMID:37787768
- ysp2 (peptidase family M17 cytoplasmic leucyl aminopeptidase yspII (LAP yspII)): ysp2delta (deletion, cell growth assay) PMID:37787768
- zhf1: zhf1delta (deletion, cell growth assay) PMID:37787768

Identifier: FYPO:0009070
Synonyms: resistance to itraconazole during vegetative growth; resistant to itraconazole
Parent terms: is a increased resistance to chemical during vegetative growth
